microRNA set: GO0050765 negative regulation of phagocytosis
Species: Rattus norvegicus
Database: miEAA, miRWalk GO mature

microRNAs (3):
rno-miR-132-3p rno-miR-21-5p rno-miR-494-3p
